GO term: carbonyl reductase (NADPH) activity
Species: Xenopus tropicalis
Database: Gene Ontology annotations
Description: Catalysis of the reaction: a secondary alcohol + NADP+ = a ketone + H+ + NADPH.
Identifier: GO:0004090
Parent terms: is a alcohol dehydrogenase (NADP+) activity
Aspect: molecular function
Evidence codes: IBA biological aspect of ancestor; IEA electronic annotation

Genes annotated directly (5):
- dhrs4 (dehydrogenase/reductase (SDR family) member 4): enables, IEA; IBA
- cbr1.3 (carbonyl reductase 1, gene 3): enables, IEA
- dcxr (dicarbonyl/L-xylulose reductase): enables, IBA
- cbr1 (carbonyl reductase 1, gene 1): enables, IEA
- cbr1.2 (carbonyl reductase 1, gene 2): enables, IEA; IBA
